Organism: Homo sapiens
Source: Enrichr library Rare Diseases GeneRIF ARCHS4 Predictions
Set type: genes associated with a disease
Resource: https://www.ncbi.nlm.nih.gov/gene/about-generif

Genes (200):
A1CF, AADAC, ABCB11, ABCB4, ABCC6, ABCG5, ABCG8, ACOT12, ACOX2, ACSM2A, ACSM2B, ACSM5, ACY1, ADH1A, ADH1C, ADH4, ADH6, AFM, AGXT, AGXT2, AKR1C4, AKR7A3, ALB, ALDH4A1, ALDOB,
AMBP, ANG, ANGPTL3, AOX1, APCS, APOA5, APOC1, APOC2, APOC3, APOC4, APOC4-APOC2, APOF, APOH, ARG1, ASGR2, BAAT, BHMT, BHMT2, C2, C3P1, C4A, C4BPA, C5, C6, C8A,
C8B, C9, CES1, CES2, CFB, CFH, CFHR1, CFHR2, CFHR3, CFHR4, CFHR5, CMBL, CPB2, CREB3L3, CYP2A6, CYP2B6, CYP2C18, CYP2C8, CYP2C9, CYP2D6, CYP2E1, CYP2J2, CYP4A11, CYP4A22, CYP4F2,
CYP8B1, DIO1, DMGDH, DPYS, EHHADH, ENTPD5, EPHX1, F11, F12, F13B, F2, F7, F9, FETUB, FGA, FGB, FGG, FGL1, FMO3, FMO5, FTCD, G6PC1, GBP7, GJB1, GLYAT,
GLYATL1, GLYCTK, GNMT, GPT, GSTA1, GYS2, HABP2, HAO1, HAO2, HGD, HGFAC, HMGCS2, HNF4A, HP, HPD, HPN, HPR, HPX, HRG, HSD17B6, INHBC, ITIH1, ITIH3, ITIH4, KHK,
KLKB1, KNG1, LDHD, MAOB, MASP2, MAT1A, MBL2, MST1, MTARC2, MTND4P20, MTTP, NAT2, NR1H4, NR1I2, ORM1, ORM2, OTC, PAH, PCK1, PCK2, PGLYRP2, PIPOX, PLA2G12B, PLG, PLGLB2,
PON1, POR, PROC, PRODH2, RBP4, RBP5, REEP6, RGN, RP11-400G3.5, RP4-608O15.3, RP5-966M1.6, SAA4, SEC16B, SELENOP, SERPINA1, SERPINA4, SERPINA7, SERPINC1, SERPIND1, SERPINF2, SHMT1, SLC10A1, SLC17A4, SLC22A1, SLC22A7,
SLC25A47, SLC27A2, SLC28A1, SLC2A2, SLC38A3, SLCO1B1, TAT, TDO2, TF, TFR2, TM4SF5, TMEM176A, TMEM82, TMPRSS6, TST, UGT1A3, UGT1A4, UGT1A9, UGT2B10, UGT2B15, UGT2B4, UGT2B7, UGT3A1, UROC1, VTN

Gene list: Urea cycle disorders
